RUNX1T1 (RUNX1 partner transcriptional co-repressor 1) (part 2 of 4)
Homo sapiens, TFLink, small- and large-scale evidence

Targets, continued:
EEF1AKMT4, EEF1AKMT4-ECE2, EEF1B2, EEF1D, EEF1E1, EEF1E1-BLOC1S5, EEF1G, EEF2, EEF2K, EEF2KMT, EEFSEC, EEIG1, EEIG2, EEPD1, EFCAB11, EFCAB12, EFCAB13, EFCAB14, EFCAB5, EFCAB7, EFCC1, EFEMP1, EFEMP2, EFHB, EFHC1,
EFHC2, EFHD1, EFHD2, EFL1, EFNA1, EFNA3, EFNA4, EFNA5, EFNB1, EFNB2, EFR3A, EFR3B, EFTUD2, EGFL7, EGLN2, EGR1, EGR2, EGR3, EGR4, EHBP1, EHBP1L1, EHD1, EHD3, EHD4, EHHADH,
EHMT1, EHMT2, EI24, EID1, EID2, EID2B, EIF1, EIF1AD, EIF1AX, EIF1B, EIF2A, EIF2AK1, EIF2AK2, EIF2AK3, EIF2AK4, EIF2B1, EIF2B2, EIF2B3, EIF2B4, EIF2B5, EIF2D, EIF2S1, EIF2S2, EIF2S3, EIF3A,
EIF3B, EIF3D, EIF3E, EIF3F, EIF3G, EIF3H, EIF3I, EIF3J, EIF3L, EIF3M, EIF4A1, EIF4A2, EIF4A3, EIF4B, EIF4E, EIF4E1B, EIF4E2, EIF4E3, EIF4EBP1, EIF4EBP2, EIF4EBP3, EIF4ENIF1, EIF4G1, EIF4G2, EIF4G3,
EIF4H, EIF5, EIF5A, EIF5A2, EIF5B, EIF6, EIPR1, ELAC1, ELAC2, ELAPOR1, ELAPOR2, ELAVL1, ELAVL3, ELF1, ELF2, ELF4, ELF5, ELFN2, ELK1, ELK3, ELK4, ELL, ELL2, ELL3, ELMO1,
ELMO2, ELMOD1, ELMOD2, ELMOD3, ELN, ELOA, ELOB, ELOC, ELOVL1, ELOVL2, ELOVL3, ELOVL4, ELOVL5, ELOVL6, ELOVL7, ELP1, ELP2, ELP3, ELP4, ELP5, ELP6, EMB, EMC1, EMC10, EMC2,
EMC3, EMC6, EMC7, EMC8, EMC9, EMD, EME1, EME2, EMG1, EMID1, EMILIN1, EMILIN2, EML1, EML2, EML3, EML4, EML5, EML6, EMP1, EMP2, EMP3, EMSY, EMX1, ENAH, ENC1,
ENDOD1, ENDOG, ENDOU, ENDOV, ENG, ENGASE, ENHO, ENKD1, ENKUR, ENO1, ENO2, ENO3, ENOPH1, ENOSF1, ENOX1, ENOX2, ENPEP, ENPP1, ENPP3, ENPP4, ENPP5, ENPP7, ENSA, ENTPD2, ENTPD4,
ENTPD5, ENTPD6, ENTPD7, ENTPD8, ENTR1, ENTREP2, ENTREP3, ENY2, EOGT, EOLA1, EOLA2, EOMES, EP300, EP400, EP400P1, EPAS1, EPB41, EPB41L1, EPB41L2, EPB41L3, EPB41L4A, EPB41L4B, EPB41L5, EPC1, EPC2,
EPCAM, EPCIP, EPDR1, EPG5, EPHA1, EPHA10, EPHA2, EPHA5, EPHA6, EPHA7, EPHB1, EPHB2, EPHB3, EPHB4, EPHB6, EPHX1, EPHX3, EPHX4, EPM2A, EPM2AIP1, EPN1, EPN2, EPN3, EPOR, EPRS1,
EPS15, EPS15L1, EPS8, EPS8L1, EPS8L2, ERAL1, ERAP1, ERAS, ERBB2, ERBB3, ERBIN, ERC1, ERCC1, ERCC2, ERCC3, ERCC4, ERCC5, ERCC6, ERCC6L, ERCC6L2, ERCC8, ERF, ERFE, ERG, ERG28,
ERGIC1, ERGIC2, ERGIC3, ERH, ERI1, ERI2, ERI3, ERICH1, ERICH6, ERLEC1, ERLIN1, ERLIN2, ERLN, ERMAP, ERMARD, ERMN, ERMP1, ERN1, ERO1A, ERO1B, ERP29, ERP44, ERRFI1, ERVFRD-1, ERVK3-1,
ESAM, ESCO1, ESCO2, ESD, ESF1, ESM1, ESPL1, ESPN, ESPNL, ESR2, ESRP1, ESRP2, ESRRA, ESS2, ESYT1, ESYT2, ESYT3, ETAA1, ETF1, ETFA, ETFB, ETFBKMT, ETFDH, ETFRF1, ETHE1,
ETNK1, ETNK2, ETNPPL, ETS1, ETS2, ETV1, ETV2, ETV3, ETV4, ETV5, ETV6, EVA1A, EVA1B, EVA1C, EVC, EVC2, EVI5, EVI5L, EVL, EVPL, EVPLL, EVX1, EWSR1, EXD1, EXD2,
EXD3, EXO1, EXO5, EXOC1, EXOC1L, EXOC2, EXOC3, EXOC3L1, EXOC3L4, EXOC4, EXOC5, EXOC6, EXOC6B, EXOC7, EXOC8, EXOG, EXOSC1, EXOSC10, EXOSC2, EXOSC3, EXOSC4, EXOSC5, EXOSC6, EXOSC7, EXOSC8,
EXOSC9, EXPH5, EXT1, EXT2, EXTL1, EXTL2, EXTL3, EYA1, EYA3, EZH1, EZH2, EZR, F11R, F12, F13A1, F2R, F2RL3, F3, F8, FA2H, FAABTP, FAAP100, FAAP20, FAAP24, FABP5,
FADD, FADS1, FADS2, FADS3, FAF1, FAF2, FAH, FAHD1, FAHD2A, FAHD2B, FAIM, FAM107B, FAM110A, FAM111A, FAM114A1, FAM114A2, FAM117A, FAM117B, FAM120A, FAM120AOS, FAM120B, FAM120C, FAM124A, FAM131A, FAM131B,
FAM131C, FAM133B, FAM135A, FAM135B, FAM13A, FAM13B, FAM13C, FAM149B1, FAM151B, FAM156A, FAM161A, FAM161B, FAM162A, FAM162B, FAM163B, FAM167A, FAM168A, FAM168B, FAM169A, FAM170B, FAM171A1, FAM171A2, FAM171B, FAM174A, FAM174B,
FAM174C, FAM177A1, FAM180A, FAM182B, FAM184A, FAM184B, FAM185A, FAM186B, FAM187A, FAM193A, FAM193B, FAM194C, FAM199X, FAM204A, FAM20A, FAM20B, FAM20C, FAM216A, FAM217B, FAM218A, FAM219A, FAM219B, FAM220A, FAM221A, FAM221B,
FAM222A, FAM222B, FAM227A, FAM227B, FAM228B, FAM229B, FAM234A, FAM234B, FAM240B, FAM241A, FAM24B, FAM32A, FAM3A, FAM3C, FAM3D, FAM43A, FAM43B, FAM47E, FAM50A, FAM53A, FAM53B, FAM53C, FAM76A, FAM76B, FAM78A,
FAM86B1, FAM86B2, FAM86C1P, FAM89A, FAM89B, FAM8A1, FAM90A1, FAM91A1, FAN1, FANCA, FANCB, FANCC, FANCD2, FANCE, FANCG, FANCI, FANCL, FANCM, FANK1, FAR1, FAR2, FARP1, FARP2, FARS2, FARSA,
FARSB, FAS, FASN, FASTK, FASTKD1, FASTKD2, FASTKD3, FASTKD4, FASTKD5, FAT1, FAT4, FAU, FAXC, FAXDC2, FBF1, FBH1, FBL, FBLN1, FBLN2, FBLN7, FBN1, FBN2, FBN3, FBP1, FBRS,
FBRSL1, FBXL12, FBXL13, FBXL14, FBXL15, FBXL16, FBXL17, FBXL18, FBXL19, FBXL2, FBXL20, FBXL3, FBXL4, FBXL5, FBXL6, FBXL8, FBXL9P, FBXO10, FBXO11, FBXO15, FBXO17, FBXO21, FBXO22, FBXO24, FBXO25,
FBXO27, FBXO28, FBXO3, FBXO30, FBXO31, FBXO32, FBXO33, FBXO34, FBXO36, FBXO38, FBXO4, FBXO41, FBXO42, FBXO43, FBXO45, FBXO46, FBXO48, FBXO5, FBXO6, FBXO7, FBXO8, FBXO9, FBXW11, FBXW2, FBXW4,
FBXW5, FBXW7, FBXW8, FBXW9, FCAMR, FCER1G, FCF1, FCGR2A, FCGRT, FCHO1, FCHO2, FCHSD1, FCHSD2, FCMR, FCSK, FDFT1, FDPS, FDX1, FDX2, FDXACB1, FDXR, FECH, FEM1A, FEM1B, FEM1C,
FEN1, FER, FERMT1, FERMT2, FERMT3, FERRY3, FES, FEZ1, FEZ2, FFAR2, FFAR4, FGD2, FGD3, FGD4, FGD5, FGD6, FGF10, FGF11, FGF13, FGF16, FGF18, FGF2, FGF22, FGF5, FGF8,
FGF9, FGFBP2, FGFBP3, FGFR1, FGFR1OP2, FGFR2, FGFR3, FGFR4, FGFRL1, FGGY, FGL2, FGR, FH, FHDC1, FHIP1A, FHIP1B, FHIP2A, FHIP2B, FHIT, FHL1, FHL2, FHL3, FHOD1, FHOD3, FIBCD1,
FIBP, FICD, FIG4, FIGNL1, FILIP1L, FIMP1, FIP1L1, FIRRM, FIS1, FITM2, FIZ1, FJX1, FKBP10, FKBP11, FKBP14, FKBP15, FKBP1A, FKBP1B, FKBP2, FKBP3, FKBP4, FKBP5, FKBP7, FKBP8, FKBP9,
FKRP, FKTN, FLAD1, FLCN, FLI1, FLII, FLNA, FLNB, FLNC, FLOT1, FLOT2, FLRT1, FLRT3, FLT1, FLT3, FLT3LG, FLT4, FLVCR1, FLVCR2, FLYWCH1, FLYWCH2, FMC1, FMNL1, FMNL2, FMNL3,
FMO3, FMO5, FMR1, FN3K, FN3KRP, FNBP1, FNBP1L, FNBP4, FNDC1, FNDC10, FNDC11, FNDC3A, FNDC3B, FNDC4, FNDC5, FNDC8, FNIP1, FNIP2, FNTA, FNTB, FOCAD, FOLH1, FOLR3, FOS, FOSB,
FOSL1, FOSL2, FOXA1, FOXA3, FOXC1, FOXD1, FOXD3, FOXF1, FOXH1, FOXI1, FOXI2, FOXJ1, FOXJ2, FOXJ3, FOXK1, FOXK2, FOXL2NB, FOXM1, FOXN1, FOXN2, FOXN3, FOXN4, FOXO1, FOXO3, FOXO4,
FOXO6, FOXP1, FOXP2, FOXP4, FOXR1, FOXRED1, FOXRED2, FPGS, FPGT, FRA10AC1, FRAS1, FRAT1, FRAT2, FREM3, FRG1, FRMD3, FRMD4A, FRMD4B, FRMD6, FRMD8, FRMPD1, FRS2, FRS3, FRY, FRYL,
FSAF1, FSCN1, FSCN3, FSD1, FSD1L, FSIP1, FSIP2, FST, FSTL1, FSTL3, FTCD, FTCDNL1, FTH1, FTL, FTO, FTSJ1, FTSJ3, FUBP1, FUBP3, FUCA1, FUCA2, FUNDC2, FUOM, FURIN, FUS,
FUT4, FUT6, FUT7, FUT8, FUZ, FXN, FXR1, FXR2, FXYD2, FXYD3, FXYD5, FXYD6, FXYD7, FYB1, FYCO1, FYN, FYRD1, FYTTD1, FZD1, FZD2, FZD3, FZD4, FZD5, FZD6, FZD7,
FZD8, FZD9, FZR1, G0S2, G2E3, G3BP1, G3BP2, G6PC3, G6PD, GAA, GAB1, GAB2, GAB3, GABARAP, GABARAPL1, GABARAPL2, GABBR1, GABBR2, GABPA, GABPB1, GABPB2, GABRA5, GAD1, GAD2, GADD45A,
GADD45B, GADD45G, GADD45GIP1, GADL1, GAK, GAL, GAL3ST4, GALC, GALE, GALK1, GALK2, GALNS, GALNT1, GALNT10, GALNT11, GALNT12, GALNT13, GALNT14, GALNT18, GALNT2, GALNT3, GALNT4, GALNT6, GALNT7, GALNTL6,
GALR1, GALT, GAMT, GAN, GANAB, GANC, GAPDH, GAPT, GAPVD1, GAR1, GAREM1, GAREM2, GARIN1B, GARIN3, GARIN5A, GARNL3, GARRE1, GARS1, GART, GAS1, GAS2, GAS2L1, GAS2L3, GAS7, GASK1A,
GATA2, GATA3, GATA4, GATA6, GATAD1, GATAD2A, GATAD2B, GATB, GATC, GATD1, GATD3B, GATM, GBA1, GBA2, GBF1, GBGT1, GBP5, GBX1, GCA, GCAT, GCC1, GCC2, GCDH, GCFC2, GCGR,
GCH1, GCHFR, GCKR, GCLC, GCLM, GCN1, GCNT1, GCSAML, GCSH, GDA, GDAP1, GDAP2, GDE1, GDF1, GDF11, GDF15, GDF5, GDF9, GDI1, GDI2, GDNF, GDPD1, GDPD3, GDPD5, GDPGP1,
GEM, GEMIN2, GEMIN4, GEMIN5, GEMIN6, GEMIN7, GEMIN8, GEN1, GET1, GET3, GET4, GFER, GFI1, GFI1B, GFM1, GFM2, GFOD1, GFOD2, GFPT1, GFPT2, GFRA1, GFRA2, GFUS, GFY, GGA1,
GGA2, GGA3, GGACT, GGCT, GGCX, GGH, GGN, GGNBP2, GGPS1, GGT5, GGT7, GHDC, GHITM, GHR, GHRHR, GHRL, GID4, GID8, GIGYF2, GIMAP1, GIMAP1-GIMAP5, GIMAP2, GIMAP5, GIMAP6, GIMAP7,
GIMAP8, GIN1, GINM1, GINS1, GINS2, GINS3, GINS4, GIPC1, GIPC2, GIPC3, GIPR, GIT1, GIT2, GJA3, GJB2, GJC1, GJC2, GJC3, GK, GK5, GKAP1, GLA, GLB1, GLB1L, GLB1L3,
GLCCI1, GLCE, GLDN, GLE1, GLG1, GLI1, GLI2, GLI3, GLI4, GLIPR1, GLIPR1L1, GLIPR2, GLIS1, GLIS2, GLMN, GLMP, GLO1, GLOD4, GLRA1, GLRB, GLRX, GLRX3, GLRX5, GLS, GLS2,
GLT8D1, GLT8D2, GLTP, GLUD1, GLUL, GLYATL1, GLYCTK, GLYR1, GM2A, GMCL1, GMDS, GMEB1, GMEB2, GMFB, GMFG, GMIP, GMNC, GMNN, GMPPA, GMPPB, GMPR, GMPR2, GMPS, GNA11, GNA12,
GNA13, GNA14, GNA15, GNAI1, GNAI2, GNAI3, GNAL, GNAQ, GNAS, GNAT2, GNAZ, GNB1, GNB1L, GNB2, GNB4, GNB5, GNE, GNG10, GNG2, GNG3, GNG5, GNG7, GNGT2, GNL1, GNL2,
GNL3, GNL3L, GNLY, GNMT, GNPAT, GNPDA1, GNPDA2, GNPNAT1, GNPTAB, GNPTG, GNS, GOLGA1, GOLGA2, GOLGA3, GOLGA4, GOLGA5, GOLGA6A, GOLGA7, GOLGA7B, GOLGA8B, GOLGB1, GOLIM4, GOLM1, GOLM2, GOLPH3,
GOLPH3L, GOLT1B, GON4L, GON7, GOPC, GORAB, GORASP1, GORASP2, GOSR1, GOSR2, GOT1, GOT1L1, GOT2, GP6, GP9, GPAA1, GPALPP1, GPAM, GPANK1, GPAT3, GPAT4, GPATCH1, GPATCH11, GPATCH2, GPATCH2L,
GPATCH3, GPATCH4, GPATCH8, GPBAR1, GPBP1, GPBP1L1, GPC1, GPC2, GPC5, GPCPD1, GPD1, GPD1L, GPD2, GPER1, GPHN, GPHRA, GPHRB, GPI, GPIHBP1, GPKOW, GPLD1, GPN1, GPN2, GPN3, GPNMB,
GPR107, GPR108, GPR132, GPR137, GPR137B, GPR137C, GPR141, GPR146, GPR150, GPR151, GPR153, GPR155, GPR156, GPR157, GPR160, GPR161, GPR162, GPR17, GPR176, GPR18, GPR180, GPR19, GPR21, GPR22, GPR3,
GPR35, GPR37L1, GPR6, GPR63, GPR68, GPR84, GPR85, GPR87, GPR88, GPRASP1, GPRASP2, GPRC5A, GPRC5B, GPRC5C, GPRIN1, GPRIN3, GPS1, GPS2, GPSM1, GPSM2, GPSM3, GPT2, GPX1, GPX2, GPX4,
GPX5, GPX7, GRAMD1A, GRAMD1B, GRAMD1C, GRAMD2A, GRAMD2B, GRAMD4, GRAP2, GRB10, GRB2, GRB7, GRHL1, GRHL2, GRHL3, GRHPR, GRIA2, GRID1, GRID2IP, GRIFIN, GRIK4, GRIK5, GRIN1, GRIN2C, GRIN2D,
GRIN3B, GRINA, GRIP1, GRIPAP1, GRK1, GRK2, GRK3, GRK4, GRK5, GRK6, GRM2, GRM4, GRM5, GRM8, GRN, GRPEL1, GRPEL2, GRSF1, GRWD1, GSAP, GSDMA, GSDMB, GSDMC, GSDMD, GSDME,
GSE1, GSG1L, GSK3A, GSK3B, GSKIP, GSN, GSPT1, GSPT2, GSR, GSS, GSTA4, GSTCD, GSTK1, GSTM1, GSTM2, GSTM3, GSTM4, GSTO1, GSTO2, GSTP1, GSTZ1, GSX2, GTF2A1, GTF2A2, GTF2B,
GTF2E1, GTF2E2, GTF2F1, GTF2F2, GTF2H1, GTF2H2C, GTF2H3, GTF2H4, GTF2H5, GTF2I, GTF2IRD1, GTF2IRD2B, GTF3A, GTF3C1, GTF3C2, GTF3C3, GTF3C4, GTF3C5, GTF3C6, GTPBP1, GTPBP10, GTPBP2, GTPBP3, GTPBP4, GTPBP6,
GTPBP8, GTSE1, GTSF1, GUCA2B, GUCD1, GUCY1A1, GUCY1B1, GUCY2C, GUCY2D, GUF1, GUK1, GUSB, GVQW1, GVQW3, GXYLT1, GXYLT2, GYG1, GYPC, GYS1, GZF1, GZMA, H1-10, H1-2, H1-3, H1-4,
H1-5, H1-8, H2AC11, H2AC12, H2AC20, H2AC4, H2AC6, H2AC7, H2AJ, H2AX, H2AZ1, H2AZ2, H2BC11, H2BC12, H2BC15, H2BC17, H2BC21, H2BC3, H2BC4, H2BC5, H3-3A, H3C1, H3C15, H4C1, H6PD,
HAAO, HABP4, HACD1, HACD2, HACD3, HACD4, HACE1, HACL1, HACL2, HADH, HADHA, HADHB, HAGH, HAGHL, HAL, HAMP, HAND2, HAPLN1, HAPLN3, HAPLN4, HAPSTR1, HARBI1, HARS1, HARS2, HAS3,
HASPIN, HAT1, HAUS1, HAUS2, HAUS3, HAUS4, HAUS5, HAUS6, HAUS7, HAUS8, HAVCR2, HAX1, HBEGF, HBP1, HBS1L, HCCS, HCFC1, HCFC1R1, HCFC2, HCK, HCLS1, HCN2, HCN3, HCRTR1, HCST,
HDAC1, HDAC10, HDAC11, HDAC2, HDAC3, HDAC4, HDAC5, HDAC6, HDAC7, HDAC9, HDC, HDDC3, HDGF, HDGFL2, HDGFL3, HDHD2, HDHD3, HDHD5, HDIP1, HDLBP, HEATR1, HEATR3, HEATR4, HEATR5A, HEATR5B,
HEATR6, HEBP1, HEBP2, HECA, HECTD1, HECTD2, HECTD3, HECTD4, HECW1, HECW2, HEG1, HELB, HELLS, HELQ, HELZ, HELZ2, HEMGN, HEMK1, HEMK2, HENMT1, HEPACAM, HERC1, HERC3, HERC4, HERC5,
HERC6, HERPUD1, HERPUD2, HES1, HES2, HES4, HES6, HESX1, HEXA, HEXB, HEXD, HEXIM1, HEXIM2, HEY1, HEY2, HEYL, HFM1, HGD, HGF, HGFAC, HGH1, HGS, HGSNAT, HHAT, HHATL,
HHEX, HHIP, HHIPL1, HHIPL2, HHLA2, HIBADH, HIBCH, HIC1, HID1, HIF1A, HIF1AN, HIGD1A, HIGD2A, HIGD2B, HIKESHI, HILPDA, HINFP, HINT1, HINT2, HINT3, HIP1, HIP1R, HIPK1, HIPK2, HIPK3,
HIRA, HIRIP3, HIVEP1, HIVEP2, HIVEP3, HJURP, HJV, HK1, HK2, HK3, HLA-A, HLA-B, HLA-C, HLA-DMA, HLA-DMB, HLA-DPA1, HLA-DPB1, HLCS, HLF, HLTF, HLX, HM13, HMBOX1, HMBS, HMCES,
HMCN1, HMG20A, HMG20B, HMGA1, HMGA2, HMGB1, HMGB2, HMGB3, HMGCL, HMGCR, HMGCS1, HMGN1, HMGN2, HMGN3, HMGN4, HMGN5, HMGXB3, HMGXB4, HMHB1, HMMR, HMOX1, HMOX2, HMSD, HMX2, HMX3,
HNF4A, HNF4G, HNRNPA0, HNRNPA1, HNRNPA2B1, HNRNPA3, HNRNPAB, HNRNPC, HNRNPD, HNRNPDL, HNRNPF, HNRNPH1, HNRNPH2, HNRNPH3, HNRNPK, HNRNPL, HNRNPLL, HNRNPM, HNRNPR, HNRNPU, HNRNPUL1, HNRNPUL2, HNRNPUL2-BSCL2, HOGA1, HOMER1,
HOMER2, HOMER3, HOMEZ, HOOK1, HOOK2, HOOK3, HORMAD2, HOXA1, HOXA10, HOXA11, HOXA13, HOXA5, HOXA6, HOXA7, HOXB3, HOXB5, HOXB6, HOXB7, HOXB9, HOXC6, HOXC9, HOXD12, HOXD13, HOXD3, HOXD8,
HP1BP3, HPCA, HPCAL1, HPCAL4, HPDL, HPF1, HPGD, HPRT1, HPS1, HPS3, HPS4, HPS5, HPS6, HPSE, HPX, HR, HRAS, HRG, HRH2, HRH3, HRK, HROB, HS1BP3, HS2ST1, HS3ST1,
HS3ST3A1, HS3ST3B1, HS3ST5, HS6ST1, HS6ST3, HSBP1, HSBP1L1, HSCB, HSD11B1, HSD11B1L, HSD11B2, HSD17B10, HSD17B11, HSD17B12, HSD17B14, HSD17B4, HSD17B6, HSD17B8, HSD3B7, HSDL1, HSDL2, HSF1, HSF2, HSF2BP, HSF4,
HSP90AA1, HSP90AB1, HSP90B1, HSPA13, HSPA14, HSPA1A, HSPA1B, HSPA1L, HSPA2, HSPA4, HSPA4L, HSPA5, HSPA6, HSPA8, HSPA9, HSPB1, HSPB6, HSPB9, HSPBAP1, HSPBP1, HSPD1, HSPE1, HSPE1-MOB4, HSPG2, HSPH1,
HTATIP2, HTATSF1, HTD2, HTR1B, HTR3E, HTR5A, HTR7, HTRA2, HTRA4, HTT, HUNK, HUS1, HUWE1, HVCN1, HYAL2, HYAL3, HYCC1, HYCC2, HYI, HYKK, HYLS1, HYOU1, IAH1, IARS1, IARS2,
IBA57, IBTK, ICA1, ICA1L, ICAM1, ICAM2, ICAM3, ICAM4, ICAM5, ICE1, ICE2, ICMT, ID1, ID2, ID3, IDE, IDH1, IDH2, IDH3A, IDH3B, IDH3G, IDI1, IDNK, IDS, IDUA,
IER2, IER5, IER5L, IFFO1, IFFO2, IFI16, IFI27L1, IFI27L2, IFI30, IFI35, IFIH1, IFIT3, IFIT5, IFITM1, IFITM10, IFITM2, IFITM3, IFITM5, IFNAR1, IFNAR2, IFNGR1, IFNGR2, IFRD1, IFRD2, IFT122,
IFT140, IFT172, IFT20, IFT22, IFT25, IFT27, IFT43, IFT46, IFT52, IFT54, IFT56, IFT57, IFT70A, IFT70B, IFT74, IFT80, IFT81, IFT88, IFTAP, IGBP1, IGF1R, IGF2BP1, IGF2BP2, IGF2BP3, IGF2R,
IGFALS, IGFBP2, IGFBP4, IGFBP6, IGFBP7, IGFBPL1, IGFL1, IGFL4, IGFLR1, IGHD5-12, IGHJ1, IGHJ2, IGHJ3, IGHJ4, IGHMBP2, IGHV2OR16-5, IGHV3-66, IGKV2-30, IGLJ5, IGLL1, IGLV1-47, IGLV1-51, IGLV11-55, IGLV2-8, IGLV3-9,
IGSF11, IGSF21, IGSF3, IGSF5, IGSF8, IGSF9, IK, IKBIP, IKBKB, IKBKE, IKBKG, IKZF1, IKZF2, IKZF3, IKZF4, IKZF5, IL10, IL10RA, IL10RB, IL11, IL11RA, IL12A, IL12B, IL12RB2, IL13RA1,
IL15, IL15RA, IL16, IL17B, IL17RA, IL17RC, IL17RD, IL17RE, IL17REL, IL18R1, IL18RAP, IL19, IL1R1, IL1RAP, IL1RN, IL20RA, IL21R, IL23A, IL2RB, IL2RG, IL3, IL32, IL33R, IL36R, IL36RN,
IL38, IL3RA, IL40, IL4I1, IL4R, IL5, IL5RA, IL6, IL6R, IL6ST, IL7R, ILDR2, ILF2, ILF3, ILK, ILKAP, ILRUN, IMMP1L, IMMP2L, IMMT, IMP3, IMP4, IMPA1, IMPA2, IMPACT,
IMPDH1, IMPDH2, INA, INAFM1, INAFM2, INAVA, INCA1, INCENP, INF2, ING1, ING2, ING3, ING4, ING5, INHA, INHBA, INHBB, INHBE, INIP, INKA1, INKA2, INO80, INO80B, INO80B-WBP1, INO80C,
INO80D, INO80E, INPP1, INPP4A, INPP4B, INPP5A, INPP5B, INPP5D, INPP5E, INPP5F, INPP5K, INPPL1, INS-IGF2, INSIG1, INSIG2, INSM1, INSM2, INSR, INSRR, INSYN1, INSYN2B, INTS1, INTS10, INTS11, INTS12,
INTS13, INTS14, INTS15, INTS2, INTS3, INTS4, INTS5, INTS6, INTS6L, INTS7, INTS8, INTS9, INVS, IP6K1, IP6K2, IPCEF1, IPMK, IPO11, IPO13, IPO4, IPO5, IPO7, IPO8, IPO9, IPPK,
IQANK1, IQCB1, IQCC, IQCE, IQCH, IQCK, IQGAP1, IQGAP2, IQGAP3, IQSEC1, IQSEC2, IQSEC3, IQUB, IRAG1, IRAG2, IRAK1, IRAK2, IRAK3, IRAK4, IREB2, IRF1, IRF2, IRF2BP1, IRF2BP2, IRF2BPL,
IRF3, IRF4, IRF5, IRF6, IRF7, IRF8, IRGM, IRGQ, IRS2, IRX2, IRX2-DT, IRX3, IRX5, ISCA1, ISCA2, ISCU, ISG15, ISG20, ISG20L2, ISL2, ISLR2, ISM1, ISM2, ISOC1, ISOC2,
IST1, ISY1, ISYNA1, ITCH, ITFG1, ITFG2, ITGA2, ITGA2B, ITGA3, ITGA4, ITGA5, ITGA6, ITGA7, ITGA9, ITGAE, ITGAL, ITGAM, ITGAV, ITGAX, ITGB1, ITGB1BP1, ITGB2, ITGB3, ITGB3BP, ITGB4,
ITGB7, ITGB8, ITIH1, ITIH4, ITIH5, ITK, ITLN1, ITLN2, ITM2A, ITM2B, ITM2C, ITPK1, ITPKA, ITPKB, ITPKC, ITPR1, ITPR2, ITPR3, ITPRID1, ITPRID2, ITPRIP, ITPRIPL1, ITSN1, ITSN2, IVD,
IVNS1ABP, IWS1, IZUMO1, IZUMO4, JADE1, JADE2, JADE3, JAG1, JAGN1, JAK1, JAK2, JAK3, JAM3, JAML, JARID2, JAZF1, JCAD, JDP2, JHY, JKAMP, JMJD1C, JMJD4, JMJD6, JMJD7, JMJD8,
JMY, JOSD1, JOSD2, JPH3, JPT1, JPT2, JRK, JRKL, JSRP1, JTB, JUN, JUNB, JUND, JUP, KALRN, KANK1, KANK2, KANK3, KANK4, KANSL1, KANSL1L, KANSL2, KANSL3, KANTR, KARS1,
KASH5, KAT14, KAT2A, KAT2B, KAT5, KAT6A, KAT6B, KAT7, KAT8, KATNA1, KATNAL1, KATNAL2, KATNB1, KATNBL1, KATNIP, KAZALD1, KAZN, KBTBD11, KBTBD2, KBTBD3, KBTBD4, KBTBD6, KBTBD7, KBTBD8, KCMF1,
KCNA2, KCNAB2, KCNAB3, KCNB1, KCNB2, KCNC1, KCNC2, KCNC4, KCND1, KCNE3, KCNG2, KCNG3, KCNH1, KCNH2, KCNH3, KCNH4, KCNH6, KCNH8, KCNIP1, KCNIP2, KCNIP3, KCNJ11, KCNJ2, KCNJ3, KCNJ5,
KCNJ5-AS1, KCNJ6, KCNK10, KCNK12, KCNK13, KCNK17, KCNK4, KCNK5, KCNK6, KCNK7, KCNK9, KCNMA1, KCNMB4, KCNN1, KCNN3, KCNN4, KCNQ2, KCNQ3, KCNQ4, KCNQ5, KCNS1, KCNS2, KCNT1, KCP, KCTD1,
KCTD10, KCTD11, KCTD12, KCTD13, KCTD14, KCTD15, KCTD16, KCTD17, KCTD18, KCTD19, KCTD2, KCTD20, KCTD21, KCTD3, KCTD5, KCTD6, KCTD7, KCTD8, KCTD9, KDELR1, KDELR2, KDF1, KDM1A, KDM1B, KDM2A,
KDM2B, KDM3A, KDM3B, KDM4A, KDM4B, KDM4C, KDM4D, KDM5A, KDM5B, KDM5C, KDM6A, KDM6B, KDM7A, KDM8, KDR, KDSR, KEAP1, KGD4, KHDC1, KHDC1L, KHDC4, KHDRBS1, KHDRBS2, KHDRBS3, KHK,
KHNYN, KHSRP, KIAA0040, KIAA0232, KIAA0319, KIAA0319L, KIAA0513, KIAA0586, KIAA0753, KIAA0825, KIAA0930, KIAA1143, KIAA1191, KIAA1328, KIAA1549, KIAA1586, KIAA1614, KIAA1671, KIAA1958, KIAA2013, KICS2, KIDINS220, KIF11, KIF13A, KIF13B,
KIF14, KIF15, KIF16B, KIF17, KIF18A, KIF18B, KIF1B, KIF1C, KIF20A, KIF20B, KIF21A, KIF21B, KIF22, KIF23, KIF26B, KIF27, KIF2A, KIF2C, KIF3A, KIF3B, KIF3C, KIF4A, KIF5B, KIF5C, KIF7,
KIF9, KIFAP3, KIFBP, KIFC1, KIFC2, KIFC3, KIN, KIRREL2, KIRREL3, KIT, KITLG, KIZ, KL, KLC1, KLC2, KLC3, KLC4, KLF10, KLF11, KLF13, KLF14, KLF15, KLF16, KLF2, KLF3,
KLF5, KLF6, KLF7, KLHDC1, KLHDC10, KLHDC2, KLHDC3, KLHDC4, KLHDC8A, KLHDC8B, KLHDC9, KLHL11, KLHL12, KLHL13, KLHL17, KLHL18, KLHL2, KLHL20, KLHL21, KLHL22, KLHL23, KLHL24, KLHL25, KLHL26, KLHL27,
KLHL28, KLHL29, KLHL3, KLHL32, KLHL35, KLHL36, KLHL4, KLHL42, KLHL5, KLHL6, KLHL7, KLHL8, KLHL9, KLK1, KLK5, KLK6, KLLN, KLRC3, KLRG1, KLRG2, KLRK1, KMO, KMT2A, KMT2B, KMT2C,
KMT2D, KMT2E, KMT5A, KMT5B, KMT5C, KNDC1, KNOP1, KNSTRN, KNTC1, KPNA1, KPNA2, KPNA3, KPNA4, KPNA5, KPNA6, KPNB1, KPTN, KRABD2, KRABD3, KRABD4, KRABD5, KRAS, KRCC1, KREMEN1, KRI1,
KRIT1, KRR1, KRT10, KRT10-AS1, KRT17, KRT7, KRT8, KRTAP10-10, KRTAP12-3, KRTAP5-1, KRTAP5-4, KRTAP5-5, KRTCAP2, KSR1, KTI12, KTN1, KXD1, KY, KYAT1, KYAT3, L1CAM, L2HGDH, L3HYPDH, L3MBTL1, L3MBTL2,
L3MBTL3, L3MBTL4, LACC1, LACTB, LACTB2, LAGE3, LAIR1, LAIR2, LAMA1, LAMA3, LAMA4, LAMA5, LAMB1, LAMB2, LAMB3, LAMC1, LAMC3, LAMP1, LAMP2, LAMP3, LAMTOR1, LAMTOR2, LAMTOR3, LAMTOR4, LAMTOR5,
LANCL2, LAP3, LAPTM4A, LAPTM4B, LAPTM5, LARGE2, LARP1, LARP1B, LARP4, LARP4B, LARP7, LARS1, LARS2, LAS1L, LASP1, LAT, LAT2, LATS1, LATS2, LAX1, LAYN, LBH, LBHD1, LBR, LBX1,
LBX2, LCA5, LCA5L, LCAT, LCK, LCLAT1, LCMT1, LCN15, LCN2, LCN6, LCOR, LCORL, LCP1, LCP2, LCTL, LDAH, LDB1, LDB3, LDHA, LDHAL6A, LDHB, LDHC, LDHD, LDLR, LDLRAD3,
LDLRAD4, LDLRAP1, LEF1, LEFTY1, LEFTY2, LEKR1, LEMD1, LEMD2, LEMD3, LENG1, LENG8, LEO1, LEPR, LEPROT, LEPROTL1, LETM1, LETM2, LETMD1, LFNG, LGALS1, LGALS12, LGALS2, LGALS3, LGALS8, LGALS9,
LGALS9C, LGALSL, LGI1, LGI2, LGI3, LGI4, LGMN, LGR4, LGR5, LGR6, LHB, LHFPL2, LHFPL4, LHFPL5, LHPP, LHX1, LHX2, LHX4, LHX6, LHX8, LIAS, LIAT1, LIFR, LIG1, LIG3,
LIG4, LILRA1, LILRA4, LILRB1, LIMA1, LIMCH1, LIMD1, LIMD2, LIMK1, LIMK2, LIMS1, LIMS2, LIN37, LIN52, LIN54, LIN7B, LIN7C, LIN9, LINC02694, LINC02898, LINS1, LIPA, LIPC, LIPE, LIPT1,
LIPT2, LITAF, LIX1L, LKAAEAR1, LLGL1, LLGL2, LLPH, LMAN1, LMAN2, LMAN2L, LMBR1, LMBR1L, LMBRD1, LMBRD2, LMCD1, LMF1, LMF2, LMLN, LMNA, LMNB1, LMNB2, LMNTD2, LMO2, LMO3, LMO4,
LMO7, LMOD1, LMTK1, LMTK2, LMTK3, LMX1A, LNP1, LNPEP, LNPK, LNX1, LNX2, LOC102723971, LOC102724159, LOC102724594, LOC112694756, LOC400499, LOC441493, LOC645967, LOC730098, LONP1, LONP2, LONRF1, LONRF3, LOX, LOXHD1,
LOXL1, LOXL3, LOXL4, LPAR1, LPAR5, LPCAT1, LPCAT2, LPCAT3, LPCAT4, LPGAT1, LPIN1, LPIN2, LPIN3, LPL, LPP, LPXN, LRAT, LRATD1, LRATD2, LRBA, LRCH1, LRCH3, LRCH4, LRFN1, LRFN2,
LRFN3, LRFN4, LRFN5, LRGUK, LRIF1, LRIG2, LRIT2, LRMDA, LRP1, LRP10, LRP11, LRP12, LRP1B, LRP2, LRP2BP, LRP3, LRP4, LRP5, LRP5L, LRP6, LRP8, LRPAP1, LRPPRC, LRR1, LRRC1,
LRRC14, LRRC17, LRRC20, LRRC23, LRRC24, LRRC25, LRRC27, LRRC28, LRRC3, LRRC31, LRRC32, LRRC34, LRRC36, LRRC37A3, LRRC37B, LRRC3B, LRRC3C, LRRC4, LRRC40, LRRC41, LRRC42, LRRC43, LRRC45, LRRC46, LRRC47,
LRRC56, LRRC57, LRRC58, LRRC59, LRRC61, LRRC63, LRRC7, LRRC71, LRRC74B, LRRC75A, LRRC75B, LRRC8A, LRRC8B, LRRC8C, LRRC8D, LRRCC1, LRRD1, LRRFIP1, LRRFIP2, LRRIQ1, LRRIQ3, LRRK1, LRRK2, LRRTM1, LRSAM1,
LRTM2, LRTOMT, LRWD1, LSAMP, LSG1, LSM1, LSM10, LSM11, LSM12, LSM14A, LSM14B, LSM2, LSM3, LSM4, LSM5, LSM6, LSM7, LSM8, LSP1, LSS, LST1, LTA, LTA4H, LTAP1, LTB,
LTB4R, LTBP1, LTBP2, LTBP3, LTBP4, LTBR, LTC4S, LTN1, LTO1, LTV1, LUC7L, LUC7L2, LUC7L3, LURAP1, LUZP1, LXN, LY6D, LY6E, LY6G5C, LY6K, LY6L, LY75, LY9, LYAR, LYG2,
LYL1, LYN, LYNX1, LYPD3, LYPD5, LYPD6, LYPD6B, LYPLA1, LYPLA2, LYPLAL1, LYRM1, LYRM2, LYRM4, LYRM9, LYSET, LYSMD1, LYSMD2, LYSMD3, LYSMD4, LYST, LZIC, LZTFL1, LZTR1, LZTS1, LZTS2,
LZTS3, M1AP, M6PR, MACC1, MACF1, MACIR, MACO1, MACROD1, MACROD2, MACROH2A1, MAD1L1, MAD2L1, MAD2L1BP, MAD2L2, MADCAM1, MADD, MAEA, MAEL, MAF, MAF1, MAFA, MAFF, MAFG, MAFK, MAG,
MAGED1, MAGED2, MAGEF1, MAGEH1, MAGI1, MAGI2, MAGI3, MAGIX, MAGOH, MAGOHB, MAGT1, MAIP1, MAK, MAK16, MALRD1, MALSU1, MALT1, MAMDC4, MAML1, MAML2, MAML3, MAMSTR, MAN1A1, MAN1A2, MAN1B1,
MAN1C1, MAN2A1, MAN2A2, MAN2B1, MAN2B2, MAN2C1, MANBA, MANBAL, MANEA, MANEAL, MANF, MANSC1, MAOA, MAP1A, MAP1B, MAP1LC3B, MAP1LC3B2, MAP1S, MAP2, MAP2K1, MAP2K2, MAP2K3, MAP2K4, MAP2K5, MAP2K7,
MAP3K1, MAP3K10, MAP3K11, MAP3K12, MAP3K13, MAP3K14, MAP3K15, MAP3K2, MAP3K20, MAP3K21, MAP3K3, MAP3K4, MAP3K5, MAP3K6, MAP3K7, MAP3K7CL, MAP3K8, MAP3K9, MAP4, MAP4K1, MAP4K2, MAP4K3, MAP4K4, MAP4K5, MAP6,
MAP6D1, MAP7, MAP7D3, MAP9, MAPK1, MAPK10, MAPK11, MAPK12, MAPK13, MAPK14, MAPK1IP1L, MAPK4, MAPK6, MAPK7, MAPK8, MAPK8IP1, MAPK8IP2, MAPK8IP3, MAPK9, MAPKAP1, MAPKAPK2, MAPKAPK3, MAPKAPK5, MAPKBP1, MAPRE1,
MAPRE2, MAPRE3, MAPT, MARCHF10, MARCHF2, MARCHF3, MARCHF4, MARCHF5, MARCHF6, MARCHF7, MARCHF8, MARCHF9, MARCKS, MARCKSL1, MARCOL, MARF1, MARK2, MARK3, MARK4, MARS1, MARS2, MARVELD1, MARVELD2, MASP2, MAST1,
MAST2, MAST3, MAST4, MASTL, MAT2A, MAT2B, MATCAP1, MATCAP2, MATK, MATN1, MATN2, MATN3, MATR3, MAU2, MAVS, MAX, MAZ, MB, MB21D2, MBD1, MBD2, MBD3, MBD3L1, MBD4, MBD5,
MBD6, MBIP, MBL2, MBLAC1, MBLAC2, MBNL1, MBNL3, MBOAT1, MBOAT2, MBOAT7, MBP, MBTD1, MBTPS1, MBTPS2, MC1R, MC3R, MC5R, MCAM, MCAT, MCC, MCCC1, MCCC2, MCEE, MCEMP1, MCF2L,
MCF2L2, MCFD2, MCHR1, MCIDAS, MCL1, MCM10, MCM2, MCM3, MCM3AP, MCM4, MCM5, MCM6, MCM7, MCM8, MCM9, MCMBP, MCMDC2, MCOLN1, MCOLN2, MCOLN3, MCPH1, MCRIP1, MCRIP2, MCRS1, MCTP1,
MCTP2, MCU, MCUB, MCUR1, MDC1, MDFI, MDFIC, MDGA1, MDH1, MDH1B, MDH2, MDK, MDM2, MDM4, MDN1, MDP1, ME1, ME2, ME3, MEA1, MEAF6, MEAK7, MECOM, MECP2, MECR,
MED1, MED10, MED11, MED12, MED12L, MED13, MED13L, MED14, MED15, MED16, MED17, MED18, MED19, MED20, MED21, MED22, MED23, MED24, MED25, MED26, MED27, MED28, MED29, MED30, MED31,
MED4, MED6, MED7, MED8, MED9, MEF2A, MEF2B, MEF2C, MEF2D, MEGF11, MEGF6, MEGF8, MEGF9, MEI1, MEIG1, MEIS1, MEIS2, MELK, MELTF, MEMO1, MEN1, MEPCE, MERTK, MESD, MEST,
MET, METAP1, METAP1D, METAP2, METRNL, METTL1, METTL13, METTL14, METTL15, METTL16, METTL17, METTL18, METTL21A, METTL22, METTL23, METTL24, METTL25, METTL25B, METTL26, METTL27, METTL2A, METTL2B, METTL3, METTL4, METTL5,
METTL6, METTL8, METTL9, MEX3A, MEX3B, MEX3C, MEX3D, MFAP1, MFAP2, MFAP3, MFAP3L, MFAP4, MFF, MFHAS1, MFN1, MFN2, MFNG, MFSD1, MFSD11, MFSD12, MFSD2A, MFSD2B, MFSD6, MFSD8, MGA,
MGARP, MGAT1, MGAT2, MGAT3, MGAT4A, MGAT4B, MGAT5, MGAT5B, MGLL, MGME1, MGMT, MGRN1, MGST1, MGST2, MGST3, MIA2, MIA3, MIB1, MIB2, MICAL1, MICAL2, MICAL3, MICALL1, MICALL2, MICB,
MICOS10, MICOS10-NBL1, MICOS13, MICU1, MICU2, MID1IP1, MID2, MIDEAS, MIDN, MIEF1, MIEF2, MIEN1, MIER1, MIER2, MIER3, MIF, MIF4GD, MIGA1, MIGA2, MIIP, MILR1, MIMS1, MIMS2, MINDY1, MINDY2,
MINDY3, MINDY4B, MINK1, MINPP1, MIOS, MIP, MIPEP, MIR1915HG, MIR9-1HG, MIS12, MIS18A, MIS18BP1, MISFA, MISO1, MISP, MISP3, MITD1, MITF, MIX23, MIXL1, MKI67, MKKS, MKLN1, MKNK1, MKNK2,
MKRN1, MKRN2, MKS1, MLC1, MLEC, MLF1, MLF2, MLH1, MLH3, MLKL, MLLT1, MLLT10, MLLT3, MLLT6, MLNR, MLST8, MLX, MLXIP, MLXIPL, MLYCD, MMAA, MMAB, MMACHC, MMADHC, MMD,
MMEL1, MMGT1, MMP11, MMP14, MMP15, MMP16, MMP17, MMP2, MMP23B, MMP24OS, MMP25, MMP28, MMRN2, MMS19, MMS22L, MMUT, MN1, MNAT1, MND1, MNMIP1, MNS1, MNT, MNX1, MOAP1, MOB1A,
MOB1B, MOB3A, MOB3B, MOB3C, MOB4, MOCOS, MOCS2, MOCS3, MOGS, MOK, MON1A, MON1B, MON2, MORC2, MORC3, MORF4L1, MORF4L2, MORN1, MORN2, MORN3, MORN5, MOSPD1, MOSPD2, MOSPD3, MOV10,
MOV10L1, MOXD1, MPC1, MPC2, MPDU1, MPG, MPHOSPH10, MPHOSPH6, MPHOSPH8, MPHOSPH9, MPI, MPLKIP, MPND, MPO, MPP1, MPP2, MPP3, MPPE1, MPPED2, MPRIP, MPST, MPV17, MPV17L2, MPZ, MPZL1,
MRAP2, MRAS, MRC2, MRE11, MREG, MRFAP1, MRFAP1L1, MRGBP, MRGPRX2, MRI1, MRLN, MRM1, MRM2, MRM3, MRNIP, MRO, MROH1, MROH5, MROH6, MROH7, MROH8, MRPL1, MRPL10, MRPL11, MRPL12,
MRPL13, MRPL14, MRPL15, MRPL16, MRPL17, MRPL18, MRPL19, MRPL2, MRPL20, MRPL21, MRPL22, MRPL24, MRPL27, MRPL3, MRPL30, MRPL32, MRPL33, MRPL34, MRPL36, MRPL37, MRPL38, MRPL39, MRPL4, MRPL40, MRPL41,
MRPL42, MRPL43, MRPL44, MRPL45, MRPL46, MRPL47, MRPL48, MRPL49, MRPL50, MRPL51, MRPL52, MRPL53, MRPL54, MRPL55, MRPL57, MRPL58, MRPL9, MRPS10, MRPS11, MRPS12, MRPS14, MRPS15, MRPS16, MRPS17, MRPS18A
